Compound: PD135105
Species: Homo sapiens
Database: Probes & Drugs

Targets (5):
- BLK (BLK proto-oncogene, Src family tyrosine kinase): covalent; biochemical pActivity 6.53
- MTOR (mechanistic target of rapamycin kinase): biochemical pActivity 7.39
- BTK (Bruton tyrosine kinase): covalent; biochemical pActivity 7.75
- JAK3 (Janus kinase 3): covalent; biochemical pActivity 6.65
- BMX (BMX non-receptor tyrosine kinase): covalent; biochemical pActivity 7.98
